Organism: Homo sapiens
Source: miEAA, NPInter mature

microRNAs (2):
- hsa-miR-124-3p
- hsa-miR-218-1-3p

microRNA set: LDLRAD4
